JUND (JunD proto-oncogene, AP-1 transcription factor subunit)
Homo sapiens, ChEA3 tissue library, urinary

Content: genes co-expressed with the factor in samples of this tissue

Co-expressed genes (300):
ERF, SRF, RARA, JUN, NAB2, SIX5, MIDN, SSBP4, PLEKHG2, PPP1R15A, RFX1, RTL5, SSBP3, FOSB, ADAMTS10, PTMS, UBALD1, PAX2, B4GALNT4, NR2F1, SYNGAP1, GDNF, LRCH4, HOXC10, SLC22A17,
FBN3, SMARCD3, AC009336.19, DTX3, ANO8, RNF44, FIZ1, DLG4, CRTC1, PTOV1, PCED1A, HOXD4, ARID5A, EVL, KDM6B, PKDCC, HOXC4, SPSB3, GPR173, DMPK, UNCX, CLASRP, AGER, TSPOAP1, SCX,
ATF3, NPAS4, CNTFR, NR4A1, ATN1, EBF4, SLC25A25, NFATC4, EGR1, MATCAP1, PHF1, LRRC4B, C20orf96, ARHGAP33, INAFM1, INTS15, PIANP, BRSK1, FAM193B, ZSCAN1, SEMA6C, PER1, MEX3A, ZNF362, CSRNP1,
HOXC6, YJU2B, HOXA5, EFS, ZNF467, ATXN7L2, ADGRL1, HOXD10, MDK, PCBP4, ATAT1, SCARF2, DUSP8, FGF17, ARC, GABBR1, TBKBP1, BOC, REC8, APBB3, PACS2, HOXD11, SHC2, ULK1, PABPN1,
SPPL2B, MAP2K7, SAMD11, COL26A1, AKAP8L, AC138969.4, ST6GALNAC4P1, RAB11B, HOXD9, ZSCAN18, HOXC5, HEXD, MBD6, NLGN2, ZFP36, HIC1, SOBP, MAGED4B, TSC2, CROCC, ZBTB46, FOXC2, FBRSL1, PRRT2, PCDHGC3,
SLC26A10P, BAHCC1, H1-10, HOXB5, SMO, GLI1, PLPPR3, IKZF4, USP42, PLA2G4B, RP11-1212A22.4, EYA1, ATG4B, KDM2B, GIGYF1, INPPL1, ROR2, MIB2, IER2, IER5L, NR2F2, ST8SIA2, MEF2B, AKAP17A, ZNF423,
IP6K2, EGR2, JUNB, AL513523.1, AL513523.2, NXF1, CTXN1, PI4KAP2, PRR36, RNF122, IL11RA, TAMALIN, CYTH2, SIX2, HOXA3, SEMA4C, ADAMTS7, AC108448.2, SF1, BICRA, TSPYL2, NPIPB11, SCNN1D, UNK, FAM156B,
LCAT, TEAD2, CPAMD8, SLIT1, RING1, FOXP4, MFAP2, PPP1R12C, RP11-231C14.4, MLLT1, AUTS2, TGIF2, TRABD2B, USF2, DDAH2, RHPN1, DXO, ETV4, MYO15B, TMEM259, LPAR2, MEIS2, CDK10, TRAF4, CDH24,
NPIPA1, MMP23B, GRIK5, FGD1, MED25, PLEKHA4, CIC, CASP9, TNFRSF25, NCKAP5L, SIN3B, TTC28, TCF7L1, NNAT, RELB, ECEL1, C1QTNF4, CDH20, MAPK8IP1, CBX4, SH2B1, ID3, MIDEAS, BMPER, NFKBID,
CCDC88C, LAG3, HES1, EMID1, LTBP3, LIMD2, MEIS1, SLC32A1, NPIPP1, MEX3D, COL9A2, DPP6, IZUMO4, PCGF2, ADAMTS13, ZFPM1, FO538757.1, SERTAD1, PDCD7, WDR86, COL13A1, CHKB, UNC5B, PLEKHG4B, ITGA8,
ELFN1, NOVA1, DENND6B, CACNB3, WHRN, BRAT1, DEDD2, AHDC1, EGFL8, PRSS50, ZNF579, BTBD2, TCEA2, HDAC5, CCDC154, RFNG, ABCA2, CEBPD, IQCN, NOP53, PCIF1, SOX12, FAM171A2, BGLAP, BCL7A,
OXER1, WASH7P, SAMD1, UCKL1, DMWD, CENPT, RHOT2, MYADM, KCNH2, CH17-5A7.1, DNAJB1, TMEM178A, MEOX1, LYPD1, TAF1C, BCL3, HOXB6, WASH2P, WASH3P, KMT5C, COL11A2, WASF3, NPEPL1, USP20, COL9A1
